Organism: Homo sapiens
Source: DisGeNET, all sources
Class: Finding

Score 0.1 to 0.3 (24):
BRCA1, BRCA2, ERCC4, FANCA, FANCC, FANCD2, FANCE, FANCB, FANCF, FANCG, RAD51, RAD51C, XRCC2, MAD2L2, TCTN3, UBE2T, FANCL, RFWD3, FANCI, FANCM, PALB2, BRIP1, SLX4, GDF6

Disease: Absent testes
UMLS: C0342526
